Organism: Caenorhabditis elegans
Source: WormBase phenotype annotations

Genes whose perturbation gives this phenotype (89):
- F54E4.4 (ShKT domain-containing protein): (allele) WBPaper00043908
- gly-2 (Alpha-1,6-mannosylglycoprotein 6-beta-N-acetylglucosaminyltransferase): (allele) WBPaper00043908
- unc-14 (RUN domain-containing protein): (allele) WBPaper00043908
- unc-16 (JNK-interacting protein): (allele) WBPaper00043908
- trpa-1 (Ion transport domain-containing protein;Transient receptor potential cation channel subfamily A member 1 homolog): (allele) WBPaper00043908
- nlp-1 (Neuropeptide-like protein 1): (allele) WBPaper00043908
- 21ur-4646 (ncRNA): (allele) WBPaper00043908
- sma-3 (Dwarfin sma-3): (allele) WBPaper00043908
- C29E6.8 (ncRNA): (allele) WBPaper00043908
- egl-15 (Myoblast growth factor receptor egl-15;receptor protein-tyrosine kinase): (allele) WBPaper00043908
- unc-108 (Ras-related protein Rab-2): (allele) WBPaper00043908
- ins-3 (putative insulin-like peptide beta-type 3): (allele) WBPaper00043908
- acc-4 (Acetylcholine-gated ion channel acc-4;Ligand-Gated ion Channel): (allele) WBPaper00043908
- flp-20 (FMRF-Like Peptide): (allele) WBPaper00043908
- unc-98 (Zinc finger protein unc-98): (allele) WBPaper00043908
- npr-13 (G-protein coupled receptors family 1 profile domain-containing protein;G_PROTEIN_RECEP_F1_2 domain-containing protein): (allele) WBPaper00043908
- snf-5 (Sodium-dependent transporter snf-5): (allele) WBPaper00043908
- egl-5 (Homeobox protein egl-5): (allele) WBPaper00043908
- nca-2 (Ion transport domain-containing protein): (allele) WBPaper00043908
- egl-46 (Transcription factor egl-46): (allele) WBPaper00043908
- unc-79 (Uncoordinated protein 79): (allele) WBPaper00043908
- acr-7 (Acetylcholine receptor subunit alpha-type acr-7): (allele) WBPaper00043908
- sma-2 (Dwarfin sma-2;MH2 domain-containing protein): (allele) WBPaper00043908
- unc-122 (Olfactomedin-like domain-containing protein): (allele) WBPaper00043908
- rab-3 (Ras-related protein Rab-3): (allele) WBPaper00043908
- egl-1 (Programmed cell death activator egl-1): (allele) WBPaper00043908
- unc-68 (Ryanodine receptor): (allele) WBPaper00043908
- F55A8.7: (allele) WBPaper00043908
- unc-86 (Transcription factor unc-86): (allele) WBPaper00043908
- egl-18 (Putative transcription factor egl-18): (allele) WBPaper00043908
- unc-89 (Muscle M-line assembly protein unc-89): (allele) WBPaper00043908
- gpb-2 (Guanine nucleotide-binding protein subunit beta-2): (allele) WBPaper00043908
- unc-103 (Cyclic nucleotide-binding domain-containing protein;Potassium voltage-gated channel unc-103): (allele) WBPaper00043908
- npr-12 (G-protein coupled receptors family 1 profile domain-containing protein): (allele) WBPaper00043908
- flp-1 (SQPNFLRF-amide): (allele) WBPaper00043908
- T14B1.1 (DUF4116 domain-containing protein): (allele) WBPaper00043908
- ins-25 (INSulin related): (allele) WBPaper00043908
- ins-2 (putative insulin-like peptide beta-type 2): (allele) WBPaper00043908
- unc-31 (Calcium-dependent secretion activator): (allele) WBPaper00043908
- unc-30 (Homeobox domain-containing protein;Homeobox protein unc-30): (allele) WBPaper00043908
- hcf-1 (Host cell factor homolog hcf-1): (allele) WBPaper00043908
- unc-101 (AP-1 complex subunit mu-1-I;MHD domain-containing protein): (allele) WBPaper00043908
- unc-55 (Nuclear hormone receptor unc-55): (allele) WBPaper00043908
- ins-4 (putative insulin-like peptide beta-type 1): (allele) WBPaper00043908
- egl-24: (allele) WBPaper00043908
- 21ur-4260 (ncRNA): (allele) WBPaper00043908
- unc-80 (Protein unc-80): (allele) WBPaper00043908
- ins-27 (INSulin related): (allele) WBPaper00043908
- egl-37: (allele) WBPaper00043908
- ins-18 (INSulin related): (allele) WBPaper00043908
- trpa-2 (Ion_trans domain-containing protein): (allele) WBPaper00043908
- egg-5 (Inactive protein-tyrosine phosphatase egg-5): (allele) WBPaper00043908
- unc-1 (Band 7 domain-containing protein;Protein unc-1): (allele) WBPaper00043908
- unc-8 (Degenerin unc-8): (allele) WBPaper00043908
- 21ur-8078 (ncRNA): (allele) WBPaper00043908
- mir-124 (ncRNA): (allele) WBPaper00043908
- F53F10.9: (allele) WBPaper00043908
- pkc-1 (Protein kinase C;Protein kinase C-like 1B): (allele) WBPaper00043908
- unc-77 (Sodium leak channel NALCN): (allele) WBPaper00043908
- 21ur-5158 (ncRNA): (allele) WBPaper00043908
- egl-23 (Potassium channel domain-containing protein): (allele) WBPaper00043908
- unc-116 (Kinesin heavy chain): (allele) WBPaper00043908
- mec-10 (Degenerin mec-10): (allele) WBPaper00043908
- C38D9.2 (RING-type domain-containing protein): (allele) WBPaper00043908
- npr-10 (G-protein coupled receptors family 1 profile domain-containing protein): (allele) WBPaper00043908
- jnk-1 (Stress-activated protein kinase jnk-1): (allele) WBPaper00043908
- sng-1 (Synaptogyrin homolog 1): (allele) WBPaper00043908
- egl-50: (allele) WBPaper00043908
- asic-1 (Degenerin-like protein asic-1): (allele) WBPaper00043908
- npr-9 (Galanin-like G-protein coupled receptor npr-9): (allele) WBPaper00043908
- unc-60 (Actin-depolymerizing factor 2): (allele) WBPaper00043908
- dpy-20 (Protein dumpy-20): (allele) WBPaper00043908
- egl-31: (allele) WBPaper00043908
- 21ur-7268 (ncRNA): (allele) WBPaper00043908
- acd-5 (DEgenerin Like): (allele) WBPaper00043908
- egl-11: (allele) WBPaper00043908
- egl-47 (putative G-protein coupled receptor egl-47): (allele) WBPaper00043908
- 21ur-14100 (ncRNA): (allele) WBPaper00043908
- srp-8 (Serpin domain-containing protein): (allele) WBPaper00043908
- egl-8 (1-phosphatidylinositol 4,5-bisphosphate phosphodiesterase;1-phosphatidylinositol 4,5-bisphosphate phosphodiesterase beta egl-8;Phosphoinositide phospholipase C): (allele) WBPaper00043908
- 21ur-2262 (ncRNA): (allele) WBPaper00043908
- unc-69 (Short coiled-coil protein;Short coiled-coil protein homolog): (allele) WBPaper00043908
- egl-14: (allele) WBPaper00043908
- unc-44 (AO66 ankyrin;Ankyrin-2;Trans-sialidase;UNC-44;ZU5 domain-containing protein): (allele) WBPaper00043908
- flp-13 (SPSAVPLIRF-amide): (allele) WBPaper00043908
- npr-20 (Thyrotropin-releasing hormone receptor): (allele) WBPaper00043908
- egl-6 (G-protein coupled receptors family 1 profile domain-containing protein): (allele) WBPaper00043908
- egl-10 (Regulator of G-protein signaling egl-10): (allele) WBPaper00043908
- egl-49: (allele) WBPaper00043908

Phenotype: forward point velocity decreased
Animals exhibit decreased velocity of forward translocation of any point along the animal's track from that observed for control animals.
Identifier: WBPhenotype:0002321
Parent terms: is a forward point velocity variant
